microRNA set: regulation of focal adhesion assembly (GO:0051893)
Species: Homo sapiens
Database: miEAA, GO Annotations indirect mature

microRNAs (604):
hsa-miR-3617-3p, hsa-miR-16-5p, hsa-miR-5187-5p, hsa-miR-4723-3p, hsa-miR-544b, hsa-miR-764, hsa-miR-3692-3p, hsa-miR-3975, hsa-miR-548f-5p, hsa-miR-4425, hsa-miR-4723-5p, hsa-miR-1343-5p, hsa-miR-4456, hsa-miR-496, hsa-miR-8072, hsa-miR-514b-3p, hsa-miR-548aj-5p, hsa-miR-491-5p, hsa-miR-128-1-5p, hsa-miR-1305, hsa-miR-6769a-3p, hsa-miR-4322, hsa-miR-504-5p, hsa-miR-490-3p, hsa-miR-3682-5p,
hsa-miR-3115, hsa-miR-548ap-5p, hsa-miR-4745-5p, hsa-miR-597-5p, hsa-miR-483-3p, hsa-miR-6763-5p, hsa-miR-1268b, hsa-miR-877-3p, hsa-miR-584-5p, hsa-miR-4316, hsa-miR-4731-5p, hsa-let-7b-5p, hsa-miR-6871-3p, hsa-miR-548w, hsa-miR-7106-5p, hsa-miR-374a-3p, hsa-miR-6847-5p, hsa-miR-4725-3p, hsa-miR-4668-5p, hsa-miR-7110-3p, hsa-miR-5583-3p, hsa-miR-6510-5p, hsa-miR-30c-1-3p, hsa-miR-7843-5p, hsa-miR-548x-5p,
hsa-miR-6884-5p, hsa-miR-484, hsa-miR-3688-3p, hsa-miR-155-5p, hsa-miR-6068, hsa-miR-1227-3p, hsa-miR-760, hsa-miR-3188, hsa-miR-6879-5p, hsa-miR-5695, hsa-miR-548bb-5p, hsa-miR-548h-5p, hsa-miR-6778-3p, hsa-miR-515-5p, hsa-miR-5007-3p, hsa-miR-4467, hsa-miR-4458, hsa-miR-548g-5p, hsa-miR-6134, hsa-miR-4722-5p, hsa-miR-5089-5p, hsa-miR-939-5p, hsa-miR-6794-3p, hsa-miR-3913-5p, hsa-miR-6780a-5p,
hsa-miR-6758-5p, hsa-miR-1307-3p, hsa-miR-6877-3p, hsa-miR-6515-3p, hsa-miR-4753-5p, hsa-miR-6821-5p, hsa-miR-300, hsa-miR-574-5p, hsa-miR-3193, hsa-miR-6867-5p, hsa-miR-4277, hsa-let-7c-5p, hsa-miR-362-5p, hsa-miR-519e-5p, hsa-miR-19b-1-5p, hsa-miR-4529-5p, hsa-miR-577, hsa-miR-7153-5p, hsa-miR-223-5p, hsa-miR-3122, hsa-miR-4651, hsa-miR-4455, hsa-miR-548ae-5p, hsa-miR-548ad-5p, hsa-miR-8065,
hsa-miR-3164, hsa-miR-4694-3p, hsa-miR-4519, hsa-miR-92b-3p, hsa-miR-380-3p, hsa-miR-652-3p, hsa-miR-186-3p, hsa-miR-877-5p, hsa-miR-95-5p, hsa-miR-4776-3p, hsa-miR-423-5p, hsa-miR-4721, hsa-miR-548az-5p, hsa-miR-518e-5p, hsa-miR-3925-5p, hsa-miR-133b, hsa-miR-6828-5p, hsa-miR-99b-5p, hsa-miR-3972, hsa-miR-522-5p, hsa-miR-7851-3p, hsa-miR-940, hsa-miR-6751-5p, hsa-miR-543, hsa-miR-1252-3p,
hsa-miR-8080, hsa-miR-101-3p, hsa-miR-5590-3p, hsa-miR-1180-3p, hsa-miR-379-5p, hsa-miR-30b-3p, hsa-miR-371a-5p, hsa-miR-125a-5p, hsa-miR-548k, hsa-miR-559, hsa-let-7f-5p, hsa-miR-1199-5p, hsa-miR-4296, hsa-miR-124-3p, hsa-miR-4739, hsa-miR-6769b-3p, hsa-miR-7977, hsa-miR-34b-5p, hsa-miR-3175, hsa-miR-98-5p, hsa-miR-511-3p, hsa-miR-1227-5p, hsa-miR-1296-3p, hsa-miR-1275, hsa-miR-548z,
hsa-miR-3934-5p, hsa-miR-4675, hsa-miR-450a-1-3p, hsa-miR-3148, hsa-miR-9500, hsa-miR-130b-5p, hsa-miR-30e-5p, hsa-miR-3190-3p, hsa-miR-8485, hsa-miR-135a-5p, hsa-miR-4446-3p, hsa-miR-122-5p, hsa-miR-3680-5p, hsa-miR-196a-5p, hsa-miR-1301-3p, hsa-miR-7107-3p, hsa-miR-6505-3p, hsa-miR-6754-5p, hsa-miR-138-5p, hsa-miR-4472, hsa-miR-142-3p, hsa-miR-6845-3p, hsa-miR-1468-3p, hsa-miR-548n, hsa-miR-548au-5p,
hsa-miR-7110-5p, hsa-miR-4713-3p, hsa-miR-452-3p, hsa-miR-1-3p, hsa-miR-483-5p, hsa-miR-93-5p, hsa-miR-4500, hsa-miR-99b-3p, hsa-miR-2467-3p, hsa-miR-4293, hsa-miR-6504-3p, hsa-miR-2052, hsa-miR-625-3p, hsa-miR-3919, hsa-miR-6513-3p, hsa-miR-2681-5p, hsa-miR-4676-3p, hsa-miR-4265, hsa-miR-296-3p, hsa-miR-548t-5p, hsa-miR-6743-5p, hsa-miR-576-5p, hsa-miR-320c, hsa-miR-4433b-3p, hsa-miR-548o-5p,
hsa-miR-6077, hsa-miR-4282, hsa-miR-145-5p, hsa-miR-671-5p, hsa-miR-5011-5p, hsa-miR-517-5p, hsa-miR-1273h-5p, hsa-miR-6769a-5p, hsa-miR-6873-3p, hsa-miR-4695-5p, hsa-miR-548l, hsa-miR-2114-5p, hsa-miR-892c-3p, hsa-miR-197-5p, hsa-miR-539-5p, hsa-miR-383-3p, hsa-miR-320a-3p, hsa-miR-638, hsa-miR-3202, hsa-miR-4665-5p, hsa-miR-761, hsa-miR-584-3p, hsa-miR-3144-5p, hsa-miR-8054, hsa-miR-4270,
hsa-miR-5010-5p, hsa-miR-361-5p, hsa-miR-326, hsa-miR-4259, hsa-miR-3689c, hsa-miR-142-5p, hsa-miR-148b-5p, hsa-miR-6881-5p, hsa-miR-3689a-3p, hsa-miR-101-5p, hsa-miR-6811-5p, hsa-miR-4266, hsa-let-7g-5p, hsa-miR-6728-5p, hsa-miR-6791-3p, hsa-miR-6779-5p, hsa-miR-17-5p, hsa-miR-4525, hsa-miR-548ac, hsa-miR-2682-5p, hsa-miR-1304-3p, hsa-miR-147a, hsa-miR-149-5p, hsa-miR-215-5p, hsa-miR-518f-5p,
hsa-miR-3944-5p, hsa-miR-3646, hsa-miR-6883-3p, hsa-miR-1268a, hsa-miR-3191-3p, hsa-miR-548an, hsa-miR-335-5p, hsa-miR-329-3p, hsa-miR-6819-3p, hsa-miR-6799-5p, hsa-miR-6820-3p, hsa-miR-504-3p, hsa-miR-6773-3p, hsa-miR-144-5p, hsa-miR-320b, hsa-miR-519c-5p, hsa-miR-6877-5p, hsa-miR-506-3p, hsa-miR-3612, hsa-miR-4728-5p, hsa-miR-548c-5p, hsa-miR-4789-5p, hsa-miR-3619-5p, hsa-miR-3936, hsa-miR-3074-5p,
hsa-miR-6838-3p, hsa-miR-2392, hsa-miR-30b-5p, hsa-miR-3606-3p, hsa-miR-574-3p, hsa-miR-6715b-3p, hsa-miR-30c-5p, hsa-miR-4662a-5p, hsa-miR-4263, hsa-miR-4726-5p, hsa-miR-548d-5p, hsa-miR-548h-3p, hsa-miR-6883-5p, hsa-miR-192-5p, hsa-miR-1236-3p, hsa-miR-148b-3p, hsa-miR-5003-5p, hsa-miR-146a-3p, hsa-miR-3119, hsa-miR-6782-5p, hsa-miR-183-5p, hsa-miR-3650, hsa-miR-1283, hsa-miR-7158-3p, hsa-miR-6814-5p,
hsa-miR-137-3p, hsa-miR-146b-5p, hsa-miR-6849-3p, hsa-miR-4798-3p, hsa-miR-3183, hsa-miR-4310, hsa-miR-6511b-5p, hsa-miR-19a-3p, hsa-miR-214-3p, hsa-miR-548ar-5p, hsa-miR-4284, hsa-miR-7845-5p, hsa-miR-146a-5p, hsa-miR-6817-3p, hsa-miR-32-5p, hsa-miR-644a, hsa-miR-31-5p, hsa-miR-6507-5p, hsa-miR-15a-5p, hsa-miR-1205, hsa-miR-513c-3p, hsa-miR-654-5p, hsa-miR-6788-5p, hsa-miR-7-5p, hsa-miR-1277-5p,
hsa-miR-200b-3p, hsa-miR-143-5p, hsa-miR-6829-3p, hsa-miR-450b-3p, hsa-miR-548i, hsa-miR-4640-5p, hsa-miR-637, hsa-miR-4741, hsa-miR-4779, hsa-miR-676-5p, hsa-miR-182-3p, hsa-miR-133a-5p, hsa-miR-148a-3p, hsa-miR-625-5p, hsa-miR-548a-5p, hsa-miR-92a-3p, hsa-miR-362-3p, hsa-miR-589-3p, hsa-miR-203b-3p, hsa-let-7e-5p, hsa-miR-4708-3p, hsa-miR-3140-3p, hsa-miR-6830-5p, hsa-miR-514a-3p, hsa-miR-6874-3p,
hsa-miR-1233-5p, hsa-miR-548j-5p, hsa-miR-10a-3p, hsa-miR-1321, hsa-miR-4662a-3p, hsa-miR-4756-5p, hsa-miR-6836-5p, hsa-miR-651-3p, hsa-miR-454-5p, hsa-miR-6872-3p, hsa-miR-6132, hsa-miR-4679, hsa-miR-650, hsa-miR-379-3p, hsa-miR-193a-3p, hsa-miR-92a-2-5p, hsa-miR-30c-2-3p, hsa-miR-218-5p, hsa-miR-6090, hsa-miR-6803-5p, hsa-miR-2054, hsa-miR-6808-5p, hsa-miR-6800-3p, hsa-miR-1229-5p, hsa-miR-548av-5p,
hsa-miR-5006-5p, hsa-miR-31-3p, hsa-miR-597-3p, hsa-miR-6124, hsa-miR-548am-5p, hsa-miR-561-5p, hsa-miR-342-3p, hsa-miR-340-5p, hsa-miR-7157-5p, hsa-miR-10b-5p, hsa-miR-1179, hsa-miR-4632-5p, hsa-miR-605-5p, hsa-miR-190a-3p, hsa-miR-3616-3p, hsa-miR-1251-5p, hsa-miR-6735-5p, hsa-miR-6856-5p, hsa-miR-449c-5p, hsa-miR-3617-5p, hsa-miR-193b-3p, hsa-miR-6825-5p, hsa-miR-4766-3p, hsa-miR-6507-3p, hsa-miR-944,
hsa-miR-3941, hsa-miR-548b-5p, hsa-miR-3192-5p, hsa-miR-6807-5p, hsa-miR-195-5p, hsa-miR-200c-3p, hsa-miR-30d-5p, hsa-miR-3123, hsa-miR-198, hsa-miR-185-5p, hsa-miR-920, hsa-miR-372-5p, hsa-miR-6715a-3p, hsa-miR-4733-5p, hsa-miR-7151-3p, hsa-miR-2278, hsa-miR-6747-3p, hsa-miR-7152-5p, hsa-miR-221-3p, hsa-miR-452-5p, hsa-miR-4649-3p, hsa-miR-888-5p, hsa-miR-3065-3p, hsa-miR-6847-3p, hsa-miR-4447,
hsa-miR-485-5p, hsa-miR-4436b-3p, hsa-miR-519a-5p, hsa-miR-4533, hsa-miR-6827-5p, hsa-miR-7111-5p, hsa-miR-513a-3p, hsa-miR-186-5p, hsa-miR-6768-3p, hsa-miR-541-3p, hsa-miR-19a-5p, hsa-miR-6766-5p, hsa-miR-621, hsa-miR-8067, hsa-miR-519b-5p, hsa-miR-4769-5p, hsa-miR-203a-3p, hsa-miR-331-5p, hsa-miR-411-3p, hsa-miR-6726-5p, hsa-miR-5196-5p, hsa-miR-4755-3p, hsa-miR-197-3p, hsa-miR-371b-5p, hsa-let-7a-5p,
hsa-miR-152-5p, hsa-miR-6499-3p, hsa-miR-3911, hsa-miR-890, hsa-miR-6769b-5p, hsa-miR-4520-2-3p, hsa-miR-548p, hsa-miR-3910, hsa-miR-24-3p, hsa-miR-4688, hsa-miR-1827, hsa-miR-3187-3p, hsa-miR-6513-5p, hsa-miR-4693-5p, hsa-miR-548bb-3p, hsa-miR-518d-5p, hsa-miR-139-5p, hsa-miR-4517, hsa-miR-548as-3p, hsa-let-7d-5p, hsa-miR-4441, hsa-miR-603, hsa-miR-373-5p, hsa-miR-523-5p, hsa-miR-3938,
hsa-miR-222-3p, hsa-miR-4654, hsa-miR-421, hsa-miR-20a-5p, hsa-miR-30a-5p, hsa-miR-548d-3p, hsa-miR-617, hsa-miR-6509-5p, hsa-miR-3180-5p, hsa-miR-526a-5p, hsa-miR-4639-3p, hsa-miR-5588-3p, hsa-miR-4652-5p, hsa-miR-6785-5p, hsa-let-7i-5p, hsa-miR-3194-5p, hsa-miR-6842-5p, hsa-miR-592, hsa-miR-331-3p, hsa-miR-661, hsa-miR-6079, hsa-miR-10a-5p, hsa-miR-627-3p, hsa-miR-935, hsa-miR-6852-5p,
hsa-miR-126-3p, hsa-miR-4677-3p, hsa-miR-6753-3p, hsa-miR-5591-5p, hsa-miR-21-5p, hsa-miR-3613-3p, hsa-miR-548y, hsa-miR-887-5p, hsa-miR-4271, hsa-miR-3658, hsa-miR-375-3p, hsa-miR-4320, hsa-miR-4261, hsa-miR-6733-3p, hsa-miR-519d-5p, hsa-miR-3132, hsa-miR-4300, hsa-miR-200b-5p, hsa-miR-4725-5p, hsa-miR-6787-3p, hsa-miR-4495, hsa-miR-519d-3p, hsa-miR-548ab, hsa-miR-19b-3p, hsa-miR-520c-5p,
hsa-miR-6783-5p, hsa-miR-500b-5p, hsa-miR-4766-5p, hsa-miR-6873-5p, hsa-miR-6810-5p, hsa-miR-20b-5p, hsa-miR-6752-5p, hsa-miR-520a-5p, hsa-miR-6756-5p, hsa-miR-6895-3p, hsa-miR-6835-5p, hsa-miR-641, hsa-miR-6827-3p, hsa-miR-7854-3p, hsa-miR-6751-3p, hsa-miR-607, hsa-miR-744-5p, hsa-miR-125b-5p, hsa-miR-3960, hsa-miR-1202, hsa-miR-1909-3p, hsa-miR-1972, hsa-miR-548aw, hsa-miR-1226-3p, hsa-miR-2467-5p,
hsa-miR-3620-3p, hsa-miR-6762-5p, hsa-miR-6722-3p, hsa-miR-6778-5p, hsa-miR-1539, hsa-miR-525-5p, hsa-miR-3150a-3p, hsa-miR-1252-5p, hsa-miR-6836-3p, hsa-miR-3678-3p, hsa-miR-4747-5p, hsa-miR-6508-5p, hsa-miR-6816-3p, hsa-miR-615-3p, hsa-miR-548ak, hsa-miR-6893-5p, hsa-miR-769-3p, hsa-miR-548aq-5p, hsa-miR-5197-3p, hsa-miR-122b-3p, hsa-miR-25-3p, hsa-miR-3689b-3p, hsa-miR-215-3p, hsa-miR-6809-5p, hsa-miR-5093,
hsa-miR-6780b-5p, hsa-miR-616-5p, hsa-miR-19b-2-5p, hsa-miR-4462, hsa-miR-4700-3p, hsa-miR-4481, hsa-miR-5698, hsa-miR-340-3p, hsa-miR-501-5p, hsa-miR-4520-3p, hsa-miR-548ay-5p, hsa-miR-106b-5p, hsa-miR-6845-5p, hsa-miR-582-5p, hsa-miR-520g-5p, hsa-miR-149-3p, hsa-miR-6870-5p, hsa-miR-6508-3p, hsa-miR-548as-5p, hsa-miR-125a-3p, hsa-miR-128-2-5p, hsa-miR-656-5p, hsa-miR-34a-5p, hsa-miR-4799-5p, hsa-miR-608,
hsa-miR-21-3p, hsa-miR-15b-5p, hsa-miR-4687-3p, hsa-miR-500a-5p
